methaneselenol methyltransferase activity
Mus musculus, Gene Ontology annotations

Catalysis of the reaction: S-adenosyl-L-methionine + methaneselenol = S-adenosyl-L-homocysteine + dimethyl selenide.

Identifier: GO:0098613
Parent terms: is a methyltransferase activity
Aspect: molecular function
Evidence codes: ISO sequence orthology

Genes annotated directly (1):
- Inmt (indolethylamine N-methyltransferase): enables, ISO (part of selenium compound metabolic process) PMID:38159853
